Organism: Homo sapiens
Source: Harmonizome dataset DisGeNET Gene-Disease Associations
Set type: disease
Association: gene-disease associations curated from genetic association studies
Measurement: genetic association by data aggregation from genome-wide association and other genetic association studies

Genes (417):
TMED7, DPP4, HSPA4, MS4A4A, DNER, SLC7A4, SYK, FCGR3A, GREM1, MOB3A, CBLL2, KRT20, CDK7, IBTK, IGF2BP3, PPP2R1B, LEF1, STAT1, CNTNAP1, GMNN, PSMD2, CTNNB1, MSH2, MSX1, PTK2,
KDM5B, PMAIP1, BTK, CD79B, CXCL12, WEE1, CD74, JAK3, ARID1A, CD6, PMCH, BCL2, WNT5A, LOC105379528, APRT, PIM1, AICDA, CCNB1, E2F1, CD36, MUL1, MS4A1, NR2C2, IL10, GATA6,
TNFRSF10A, HLA-A, TP73, CXCR4, HPGDS, MMP7, BCL2L11, FH, KLF6, CDK4, CCND2, CCL3, MAPK3, CD37, STAT5A, SMAD3, CLEC4D, PLAG1, IL4, SRY, TNF, GOPC, CHEK1, CAMKMT, CD38,
CD276, CIB1, RAD51AP1, CCR5, CD47, RANGAP1, TGM2, MLH1, ABCB1, FCRL1, NR1I3, CD19, WNT3, RPS6, CREBBP, SMUG1, BTLA, DAXX, DNMT1, IFNA1, NOTCH1, ABCA6, CXCR3, NXT1, STAT3,
ZNRD2, FUBP1, FAS, TNFRSF10B, CDKN2B, MAPK8, XPO1, PDPK1, CDC20, BIK, OMP, ROR1, CASR, MRC1, NFKB1, CDKN1B, PTPRJ, MELK, COL11A2, MYCN, TLR4, PRKAR1A, IL4R, GSTK1, DOHH,
CASP2, IL2, DVL2, LCK, BRAF, TMED7-TICAM2, LAT2, NTRK1, RAPH1, ARHGAP24, VCP, EIF4E, TGFB2, CALM3, CASP3, IGLL5, LAIR1, KMT2A, SUZ12, PSMD9, IFNA13, MAP3K7, OPN1SW, SOX12, TP53,
TUBGCP4, PIK3CG, EGFR, CDK6, MIP, CCNG1, DCTN6, MYD88, FBLIM1, IGF1, SLC12A9, RAC1, VEGFA, PDIK1L, PMS1, PRMT5, E2F8, PTGS2, KLF2, KLF4, MYC, HDAC6, SERPINB6, RIPK1, CDK9,
PCNA, ABL1, MCPH1, PIM2, CARD11, HSP90AA1, MCL1, PLSCR1, CHEK2, SOX9, PSMB9, MLC1, SCN10A, PDE3B, AR, FOXO1, PSAT1, IRF4, CD1D, PIK3CA, ATM, LNPEP, TAL1, GLI1, GEMIN4,
ATN1, TNFSF10, CAP1, GLI2, TCL1A, EZH2, CDC42BPA, BCR, PAX5, LTB, BCL10, UBR5, SKP2, MEF2B, MT1A, IGH, KRIT1, LATS2, TP53INP1, ARHGAP29, HAX1, RUNX2, CALR, IL6, EGLN2,
EZH1, RAD51, CDT1, SLC35B2, BACH2, ABCG2, GLIS2, NSD2, CASP8, RB1, MFAP1, VEGFC, FBXO25, FCER2, CCND1, LOC102724971, BCL6, CD44, SOCS3, ACE, DCK, LTA, FUT1, SDC1, ST14,
CALM2, IFI27, COMMD3-BMI1, PSMG1, CNR1, PIK3IP1, MUM1, CTNNA2, HILPDA, DLL4, PLK1, CCR7, PRDM1, CRP, CD79A, TNFRSF9, FADD, LPL, ACTB, IGF2, CRBN, CXADR, AURKB, SPG7, FASN,
IL21, NUCLEOLIN, HDAC1, ZAP70, CTTN, ESR2, HACD1, CAMKK2, CCDC50, MGST1, ACLY, ACSBG1, PRDX1, EIF4EBP1, B2M, AKT1, CFDP1, PAG1, ZEB1, NPM1, NUP214, HMGB1, NEDD8, DUSP2, CALM1,
MIB1, CD40LG, MAP2, CCN1, TCL1B, GNAZ, SLCO6A1, APOBEC3B, CD28, SETMAR, SOX4, CDKN1A, POTEF, APC, NOTCH2, LRPPRC, CRADD, USP2, MALT1, CTSC, TUBGCP3, CD200, MCM6, GPT, AURKA,
BNIP3L, CDK2, MRPL28, HOXA13, MNX1, LBR, RING1, IGK, CD160, PROS1, CD22, TICAM2, CSF1R, PRELP, IL6ST, NECTIN2, CXCR5, PARP1, CD5, RGS18, GDE1, DDIT3, MDM4, XIAP, CD274,
PTPRC, BRD4, PRAME, PDE7B, CDC6, RGS13, ARR3, CSF1, HNF4A, HDAC10, CCND3, TRIM13, ATR, SUB1, PIK3CB, CD40, ADCYAP1R1, SOX11, PECAM1, PRDX2, CD70, PRKCD, PTEN, PCNT, ANXA1,
HSPA5, RAD1, BMI1, FBXO10, LOC102723407, CDKN2A, SPIB, STAT5B, PDZK1IP1, BAX, MME, MDM2, SH3YL1, SMARCA1, FOXO3, CTCF, SF3B1, RAB35, ADAM10, SORBS1, ATRIP, KMT2D, PBK, KLK3, TUBB3,
MTOR, NME1, FUS, TNFSF13B, RTEL1, BMP7, TPX2, PIK3CD, PRKN, EIF4G2, MMP9, ALOX5, G6PD, NPEPPS, TERT, SERPINA5, MTAP

Set: Mantle Cell Lymphoma
A B-cell lymphocytic neoplasm due to CD5 positive antigen-naive pregerminal center B-cell within the mantle zone that surrounds normal germinal center follicles. (Human Disease Ontology, DOID_0050746)
Link: https://www.disgenet.org/browser/0/1/0/C4721414
